Organism: Rattus norvegicus
Source: Alliance of Genome Resources disease annotations
Evidence codes: IEA electronic annotation

Associated genes (6):
- Slc18a1 (solute carrier family 18 member A1): marker via orthology, IEA based on SLC18A1 (Hsa)
- Hif1a (hypoxia inducible factor 1 subunit alpha): implicated via orthology, IEA based on HIF1A (Hsa)
- Ccnd1 (cyclin D1): implicated via orthology, IEA based on CCND1 (Hsa)
- Mmp3 (matrix metallopeptidase 3): implicated via orthology, IEA based on MMP3 (Hsa)
- Epas1 (endothelial PAS domain protein 1): marker via orthology, IEA based on EPAS1 (Hsa)
- Vhl: implicated via orthology, IEA based on VHL (Hsa), Vhl (Dme), Vhl (Mmu), vhl (Dre), vhl-1 (Cel)

Disease: von Hippel-Lindau disease
An autosomal dominant disorder caused by mutations in a tumor suppressor gene. This syndrome is characterized by abnormal growth of small blood vessels leading to a host of neoplasms. They include HEMANGIOBLASTOMA in the RETINA; CEREBELLUM; and SPINAL CORD; PHEOCHROMOCYTOMA; pancreatic tumors; and renal cell carcinoma (see CARCINOMA, RENAL CELL). Common clinical signs include HYPERTENSION and neurological dysfunctions.
Identifier: DOID:14175
Synonyms: angiomatosis retinae; Familial Cerebelloretinal Angiomatosis; familial cerebello retinal angiomatosis; Hippel-Lindau disease; Hippel-Lindau syndrome; Lindau's disease
Parent terms: is a hemangioblastoma; is a Neurocutaneous Syndromes; is a Angiomatosis
